# GOMF_SPLICING_FACTOR_BINDING

Organism: Mus musculus
Source: MSigDB 2026.2.Mm, GO molecular function

splicing factor binding

Members (7):
- Rbm14 (RNA binding motif protein 14)
- Uhmk1 (U2AF homology motif (UHM) kinase 1)
- Dyrk1a (dual-specificity tyrosine phosphorylation regulated kinase 1a)
- Sf3b5 (splicing factor 3b, subunit 5)
- Sf3b4 (splicing factor 3b, subunit 4)
- Sf3b1 (splicing factor 3b, subunit 1)
- Rbm20 (RNA binding motif protein 20)

Exact source: GO:1990935
